Organism: Homo sapiens
Source: miEAA, GO Annotations indirect mature

microRNAs (1):
hsa-miR-155-5p

microRNA set: IgA binding (GO:0019862)
